Organism: Rattus norvegicus
Source: Alliance of Genome Resources disease annotations
Evidence codes: IEA electronic annotation

Associated genes (1):
- Rpl11 (ribosomal protein L11): implicated via orthology, IEA based on RPL11 (Hsa), Rpl11 (Mmu)

Disease: Diamond-Blackfan anemia 7
A Diamond-Blackfan anemia that has material basis in heterozygous mutation in the RPL11 gene on chromosome 1p36.11.
Identifier: DOID:0111878
Synonyms: DBA7; RPL11-related Diamond-Blackfan anemia
Parent terms: is a autosomal dominant disease; is a Diamond-Blackfan anemia
